# 2-oxo-4-hydroxy-4-carboxy-5-ureidoimidazoline decarboxylase activity

Organism: Mus musculus
Source: Gene Ontology annotations
Aspect: molecular function
Evidence codes: IBA biological aspect of ancestor; IDA direct assay; IEA electronic annotation

Catalysis of the reaction: 5-hydroxy-2-oxo-4-ureido-2,5-dihydro-1H imidazole-5-carboxylate + H+ = S-allantoin + CO2.

Genes annotated directly (1):
- Urad (ureidoimidazoline (2-oxo-4-hydroxy-4-carboxy-5) decarboxylase): enables, IDA (part of dGMP catabolic process; occurs in peroxisome; has output allantoin) PMID:16462750; IDA (part of GMP catabolic process; occurs in peroxisome) PMID:16462750; IDA (part of xanthine catabolic process; occurs in peroxisome; has output allantoin) PMID:16462750; IDA (part of urate catabolic process; occurs in peroxisome; has output allantoin) PMID:16462750; 12 more

Identifier: GO:0051997
Synonyms: 4-(carbamoylamino)-5-hydroxy-2-oxo-2,5-dihydro-1H-imidazole-5-carboxylate decarboxylase activity; OHCU decarboxylase activity
Parent terms: is a carboxy-lyase activity
